# KEGG_BETA_ALANINE_METABOLISM

Organism: Homo sapiens
Source: MSigDB 2026.2.Hs, KEGG legacy pathways

beta-Alanine metabolism

Members (22):
- ABAT (4-aminobutyrate aminotransferase)
- ACADM (acyl-CoA dehydrogenase medium chain)
- ALDH1B1 (aldehyde dehydrogenase 1 family member B1)
- ALDH2 (aldehyde dehydrogenase 2 family member)
- ALDH3A2 (aldehyde dehydrogenase 3 family member A2)
- ALDH7A1 (aldehyde dehydrogenase 7 family member A1)
- ALDH9A1 (aldehyde dehydrogenase 9 family member A1)
- AOC2 (amine oxidase copper containing 2)
- AOC3 (amine oxidase copper containing 3)
- CNDP1 (carnosine dipeptidase 1)
- DPYD (dihydropyrimidine dehydrogenase)
- DPYS (dihydropyrimidinase)
- ECHS1 (enoyl-CoA hydratase, short chain 1)
- EHHADH (enoyl-CoA hydratase and 3-hydroxyacyl CoA dehydrogenase)
- GAD1 (glutamate decarboxylase 1)
- GAD2 (glutamate decarboxylase 2)
- HADHA (hydroxyacyl-CoA dehydrogenase trifunctional multienzyme complex subunit alpha)
- HIBCH (3-hydroxyisobutyryl-CoA hydrolase)
- MLYCD (malonyl-CoA decarboxylase)
- SMS (spermine synthase)
- SRM (spermidine synthase)
- UPB1 (beta-ureidopropionase 1)

Exact source: hsa00410
